# retinitis pigmentosa 75

Organism: Danio rerio
Source: Alliance of Genome Resources disease annotations
Evidence codes: IEA electronic annotation

A retinitis pigmentosa that has material basis in mutation in the AGBL5 gene on chromosome 2p23.

Associated genes (1):
- agbl5 (AGBL carboxypeptidase 5): implicated via orthology, IEA based on AGBL5 (Hsa)

Identifier: DOID:0110361
Synonyms: AGBL5-RELATED CONDITION; AGBL5-RELATED DISORDERS; RP75
Parent terms: is a autosomal recessive disease; is a retinitis pigmentosa
